microRNA set: Pisd
Species: Mus musculus
Database: miEAA, miRTarBase mature

microRNAs (2):
- mmu-miR-181a-5p
- mmu-miR-340-5p
